Organism: Saccharomyces cerevisiae S288C
Source: Alliance of Genome Resources disease annotations
Evidence codes: IEA electronic annotation; ISS sequence or structural similarity

Associated genes (1):
- ORT1 (Ort1p): implicated, ISS based on SLC25A15 (Hsa) PMID:24721342; ISS based on SLC25A15 (Hsa) PMID:25818551; ISS based on SLC25A15 (Hsa) PMID:26589310 | implicated via orthology, IEA based on CG1628 (Dme), SLC25A15 (Hsa)

Disease: ornithine translocase deficiency
An amino acid metabolic disorder that has material basis in deficiency of ornithine translocase resulting in the accumulation of ammonia in the blood.
Identifier: DOID:0050720
Synonyms: HHH; HHHS; HHH syndrome; hyperornithinemia-hyperammonemia-homocitrullinemia syndrome; hyperornithinemia-hyperammonemia-homocitrullinuria; hyperornithinemia-hyperammonemia-homocitrullinuria (HHH) syndrome
Parent terms: is a syndrome; is a Hyperammonemia; is a urea cycle disorder
